# PMC9473489-CTM2-12-e990-s010.xlsx-five UP DEGs list-Unnamed 10

Organism: Homo sapiens
Source: Enrichr library Rummagene signatures
Set type: gene sets mined from supplementary tables of open-access papers
Resource: https://rummagene.com/

Labelled up (52):
- HLA-DRB4 (major histocompatibility complex, class II, DR beta 4)
- ELP5 (elongator acetyltransferase complex subunit 5)
- EDF1 (endothelial differentiation related factor 1)
- PPIE (peptidylprolyl isomerase E)
- MYL6 (myosin light chain 6)
- NDUFA2 (NADH:ubiquinone oxidoreductase subunit A2)
- MYL12A (myosin light chain 12A)
- LSM3 (LSM3 homolog, U6 small nuclear RNA and mRNA degradation associated)
- COX8A (cytochrome c oxidase subunit 8A)
- EVI2A (ecotropic viral integration site 2A)
- TXNIP (thioredoxin interacting protein)
- HLA-DRB5 (major histocompatibility complex, class II, DR beta 5)
- RABAC1 (Rab acceptor 1)
- SNRPC (small nuclear ribonucleoprotein polypeptide C)
- APEX1 (apurinic/apyrimidinic endodeoxyribonuclease 1)
- MRPL51 (mitochondrial ribosomal protein L51)
- ZNF35 (zinc finger protein 35)
- PPIA (peptidylprolyl isomerase A)
- B2M (beta-2-microglobulin)
- PSMB1 (proteasome 20S subunit beta 1)
- COXFA4 (cytochrome c oxidase associated subunit FA4)
- IMP3 (IMP U3 small nucleolar ribonucleoprotein 3)
- MGMT (O-6-methylguanine-DNA methyltransferase)
- PARK7 (Parkinsonism associated deglycase)
- TRPM4 (transient receptor potential cation channel subfamily M member 4)
- CLEC4G (C-type lectin domain family 4 member G)
- ABT1 (activator of basal transcription 1)
- HLA-DRB3 (major histocompatibility complex, class II, DR beta 3)
- UBXN10 (UBX domain protein 10)
- HLA-DRB1 (major histocompatibility complex, class II, DR beta 1)
- SEC61G (SEC61 translocon subunit gamma)
- CLEC10A (C-type lectin domain containing 10A)
- MRPL20 (mitochondrial ribosomal protein L20)
- EID3 (EP300 interacting inhibitor of differentiation 3)
- SVBP (small vasohibin binding protein)
- SDHD (succinate dehydrogenase complex subunit D)
- TCL1A (TCL1 family AKT coactivator A)
- PFDN2 (prefoldin subunit 2)
- MYL12B (myosin light chain 12B)
- RHOH (ras homolog family member H)
- AKR1A1 (aldo-keto reductase family 1 member A1)
- UROS (uroporphyrinogen III synthase)
- SPCS1 (signal peptidase complex subunit 1)
- ATP6V1F (ATPase H+ transporting V1 subunit F)
- CRMP1 (collapsin response mediator protein 1)
- KLHL32 (kelch like family member 32)
- PSMC3 (proteasome 26S subunit, ATPase 3)
- GSTK1 (glutathione S-transferase kappa 1)
- ALKBH2 (alkB homolog 2, alpha-ketoglutarate dependent dioxygenase)
- MRPL14 (mitochondrial ribosomal protein L14)
- PSMA3 (proteasome 20S subunit alpha 3)
- MRPL13 (mitochondrial ribosomal protein L13)

Study: PMC9473489
